# anatomical structure homeostasis

Organism: Danio rerio
Source: Gene Ontology annotations
Aspect: biological process
Evidence codes: IMP mutant phenotype

A homeostatic process involved in the maintenance of an internal steady state within a defined anatomical structure of an organism, including control of cellular proliferation and death and control of metabolic function. An anatomical structure is any biological entity that occupies space and is distinguished from its surroundings. Anatomical structures can be macroscopic such as a carpel, or microscopic such as an acrosome.

Genes annotated directly (2):
- fgfr1a (fibroblast growth factor receptor 1a): acts upstream of or within, IMP PMID:18701543
- ttk (ttk protein kinase): acts upstream of or within, IMP PMID:18701543

Further genes annotated to more specific terms (73):
- emc3 (ER membrane protein complex subunit 3)
- napbb (N-ethylmaleimide-sensitive factor attachment protein, beta b)
- abcc6a (ATP binding cassette subfamily C member 6a)
- bbs2 (Bardet-Biedl syndrome 2)
- spata7 (spermatogenesis associated 7)
- fzd4 (frizzled class receptor 4)
- rpgra (retinitis pigmentosa GTPase regulator a)
- shha (sonic hedgehog signaling molecule a)
- vwa2 (von Willebrand factor A domain containing 2)
- hsf4 (heat shock transcription factor 4)
- fras1 (Fraser extracellular matrix complex subunit 1)
- nrf1 (nuclear respiratory factor 1)
- stra6l (STRA6-like)
- dctn2 (dynactin subunit 2)
- flrt2 (fibronectin leucine rich transmembrane protein 2)
- mcoln1b (mucolipin TRP cation channel 1b)
- tjp3 (tight junction protein 3)
- sec24c (SEC24 homolog C, COPII coat complex component)
- ift38 (intraflagellar transport 38)
- mllt10 (MLLT10 histone lysine methyltransferase DOT1L cofactor)
- mfsd2aa (MFSD2 lysolipid transporter A, lysophospholipid a)
- chd8 (chromodomain helicase DNA binding protein 8)
- ctnna1 (catenin alpha 1)
- eys (EGF-like photoreceptor maintenance factor)
- dram2a (DNA damage regulated autophagy modulator 2a)
- galnt3 (UDP-N-acetyl-alpha-D-galactosamine:polypeptide N-acetylgalactosaminyltransferase 3 (GalNAc-T3))
- piezo1 (piezo type mechanosensitive ion channel component 1 (Er blood group))
- septin2 (septin 2)
- poc1b (POC1 centriolar protein B)
- lca5 (lebercilin LCA5)
- dram2b (DNA damage regulated autophagy modulator 2b)
- pomt2 (protein-O-mannosyltransferase 2)
- rpgrip1 (RPGR interacting protein 1)
- dlg1a (discs large MAGUK scaffold protein 1a)
- rp1l1b (rp1 like 1b)
- sulf2a (sulfatase 2a)
- ift122 (intraflagellar transport 122 homolog (Chlamydomonas))
- rp2 (RP2 activator of ARL3 GTPase)
- ift88 (intraflagellar transport 88 homolog)
- rp1l1a (rp1 like 1a)
- prrc1 (proline-rich coiled-coil 1)
- cryabb (crystallin, alpha B, b)
- cep290 (centrosomal protein 290)
- tjp2a (tight junction protein 2a (zona occludens 2))
- arhgef7b (Rho guanine nucleotide exchange factor 7b)
- cracd (capping protein inhibiting regulator of actin dynamics)
- kif3a (kinesin family member 3A)
- nxnl1 (nucleoredoxin like 1)
- park7 (parkinson protein 7)
- ift74 (intraflagellar transport 74)
- pafah1b1b (platelet-activating factor acetylhydrolase 1b, regulatory subunit 1b)
- ift57 (intraflagellar transport 57 homolog (Chlamydomonas))
- usp45 (ubiquitin specific peptidase 45)
- col4a1 (collagen, type IV, alpha 1)
- foxf2b (forkhead box F2b)
- uhrf1 (ubiquitin-like with PHD and ring finger domains 1)
- cfap20 (cilia and flagella associated protein 20)
- dot1l (DOT1 like histone lysine methyltransferase)
- ush2a (Usher syndrome 2A (autosomal recessive, mild))
- tmem216 (transmembrane protein 216)
- gdf6a (growth differentiation factor 6a)
- pikfyve (phosphoinositide kinase, FYVE finger containing)
- lef1 (lymphoid enhancer binding factor 1)
- celsr1a (cadherin EGF LAG seven-pass G-type receptor 1a)
- bbs12 (Bardet-Biedl syndrome 12)
- ezh2 (enhancer of zeste 2 polycomb repressive complex 2 subunit)
- mcoln1a (mucolipin TRP cation channel 1a)
- grhl3 (grainyhead like transcription factor 3)
- ift172 (intraflagellar transport 172)
- syne2a (spectrin repeat containing, nuclear envelope 2a)
- nr2e3 (nuclear receptor subfamily 2, group E, member 3)
- cntnap5a (contactin associated protein family member 5a)
- tp53 (tumor protein p53)

Identifier: GO:0060249
Synonyms: anatomical structure maintenance
Parent terms: is a multicellular organismal-level homeostasis
Child terms with annotated genes: tissue homeostasis (73)
